Kidney Loop Of Henle Medullary Thick Ascending Limb Epithelial cell - Kidney
Homo sapiens, Enrichr library HuBMAP ASCTplusB augmented 2022

Set type: marker genes of a cell type
Resource: https://hubmapconsortium.github.io/ccf-asct-reporter/

Genes (102):
TMEM72 MUC15 SLC22A6 ALDH1L1 SLC34A1 ALDOB SMIM24 SLC22A12 HNF4A SLC22A2 GBA3 CUBN SLC44A4 SLC22A7 PCK1 SLC6A19 MYL3 KL TMEM61 GGT6 PDE1A IRX2 TMEM207 FXYD4 AQP1
CLDN8 RERGL CWH43 PKHD1 CLCNKA RORC PAH CYP4A11 SLC28A1 NHERF4 SLC12A3 HAO2 TSPAN8 CLDN19 AGXT2 SLC13A2 RAP1GAP BSND DPYS UPP2 UGT2A3 WDR72 PRODH2 DDC TFAP2B
RHCG SGK2 TMEM176A FBP1 SCNN1G FOXI1 BLNK XPNPEP2 CDH16 SLC12A1 CLDN10 GIPC2 HPN AQP2 BHMT TMEM174 CHL1 ATP6V0A4 ERP27 DAO GJB1 KNG1 F11 CA10 TMEM82
IRX1 CASR TMEM213 DEFB1 BBOX1 KCNJ1 CLCNKB AOC1 PTGER3 PIK3C2G TRPM3 SERPINA5 PRLR SLC13A1 PROX1 SLC3A1 UMOD DMGDH PTH1R SUCNR1 G6PC1 TINAG SLC60A1 HMGCS2 CLDN16
SLC6A12 SLC22A8
